# mitotic spindle assembly checkpoint signaling

Organism: Bos taurus
Source: Gene Ontology annotations
Aspect: biological process
Evidence codes: IBA biological aspect of ancestor; IEA electronic annotation; ISS sequence or structural similarity

A mitotic cell cycle checkpoint that delays mitotic sister chromatid separation and consequently the mitotic metaphase/anaphase transition until the spindle is correctly assembled and chromosomes are attached to the spindle. Spindle assembly checkpoint signaling begins with the activated Mph family kinase, and results in the inhibition of the Anaphase Promoting Complex and its activator Sleepy/Cdc20 by the mitotic checkpoint complex (MCC).

Genes annotated directly (8):
- ZWILCH (zwilch kinetochore protein): involved in, ISS; IBA
- HASPIN (histone H3 associated protein kinase): involved in, IEA; ISS
- BUB1B (BUB1 mitotic checkpoint serine/threonine kinase B): involved in, IEA; IBA
- TTK (TTK protein kinase): involved in, IBA; IEA
- BIRC5 (baculoviral IAP repeat containing 5): involved in, ISS
- KNTC1 (kinetochore associated 1): involved in, IBA; IEA
- TEX14 (testis expressed 14, intercellular bridge forming factor): involved in, IEA; ISS; IBA
- PLK1 (polo like kinase 1): involved in, ISS; IEA

Genes annotated directly: involved in, IEA (7):
- TPR (translocated promoter region, nuclear basket protein)
- ZW10 (zw10 kinetochore protein)
- TRIP13 (thyroid hormone receptor interactor 13)
- A0ACM8Q8X2
- MAD1L1 (mitotic arrest deficient 1 like 1)
- BUB1 (BUB1 mitotic checkpoint serine/threonine kinase)
- SPDL1 (spindle apparatus coiled-coil protein 1)

Genes annotated directly: involved in, IBA (4):
- BUB3 (BUB3 mitotic checkpoint protein)
- LOC101904477 (ZW10 interactor-like)
- LOC780876 (MAD2 mitotic arrest deficient-like 1 (yeast)-like)
- ZWINT (ZW10 interacting kinetochore protein)

Identifier: GO:0007094
Synonyms: mitotic cell cycle spindle assembly checkpoint; mitotic checkpoint; mitotic spindle assembly checkpoint; mitotic spindle assembly checkpoint signalling; signal transduction involved in mitotic cell cycle spindle assembly checkpoint; signal transduction involved in mitotic spindle assembly checkpoint
Parent terms: is a negative regulation of mitotic metaphase/anaphase transition; is a spindle assembly checkpoint signaling; is a mitotic spindle checkpoint signaling
